ZNF532 (Homo sapiens): relations recorded in MSigDB transcription factor motif sets

ZNF532 has its expression controlled by ALX4; AR; DDIT3; ESR1; ESRRA; ETS2; FOXF2; FOXO4; HNF1A; LEF1; MAZ; MSX1; NKX2-1; NR1H4; NR3C1; NR6A1; ONECUT1; PAX4; PBX1; PITX2; POU3F1; RFX1; RREB1; RUNX2; SMAD1.
ZNF532 has its expression controlled by SPI1; SREBF1; STAT5A; TCF3; TFCP2; TLX2; VDR; ZIC3.